hsa-miR-543
Homo sapiens, Harmonizome dataset TargetScan Predicted Conserved microRNA Targets

microRNA 543. microRNAs (miRNAs) are short (20-24 nt) non-coding RNAs that are involved in post-transcriptional regulation of gene expression in multicellular organisms by affecting both the stability and translation of mRNAs. miRNAs are transcribed by RNA polymerase II as part of capped and polyadenylated primary transcripts (pri-miRNAs) that can be either protein-coding or non-coding. The primary transcript is cleaved by the Drosha ribonuclease III enzyme to produce an approximately 70-nt stem-loop precursor miRNA (pre-miRNA), which is further cleaved by the cytoplasmic Dicer ribonuclease to generate the mature miRNA and antisense miRNA star (miRNA*) products. The mature miRNA is incorporated into a RNA-induced silencing complex (RISC), which recognizes target mRNAs through imperfect base pairing with the miRNA and most commonly results in translational inhibition or destabilization of the target mRNA. The RefSeq represents the predicted microRNA stem-loop. [provided by RefSeq, Sep 2009] (NCBI Entrez Gene Database, 100126335)

Link: http://www.targetscan.org/cgi-bin/targetscan/vert_70/targetscan.cgi?mirg=hsa-miR-543
Set type: microRNA
Association: target gene-microRNA associations predicted using conserved miRNA seed sequences
Measurement: association by computational motif search

Genes (732):
METAP1, ZNF654, FHIP1A, HEY2, DNAJC10, DLX1, EIF4A2, TOGARAM1, PER3, HEG1, TCERG1, CLVS1, PCDHB6, SYNE1, RNF13, HS3ST3A1, CYB5R4, BTBD3, PLA2G4A, KIN, ZBTB43, RBM47, SLC38A4, STRBP, FAM117A,
GRM5, ANO5, EEF2KMT, CTDSPL, TNPO1, ING5, SELENOT, FKBP4, KCNA1, PCBP1, AASDHPPT, ZCCHC14, CAPRIN1, UNKL, NPM1, RRAGA, RNF2, TSPAN7, ERAS, NMT2, FNDC3B, PLP1, FOXJ2, EEA1, HS6ST1,
SHISA9, AHCTF1, MEGF10, DCP2, GID4, FMNL2, DDX46, TUSC3, CGGBP1, ERLIN1, LCP1, EPS8, ARHGEF3, TNS3, TXLNB, GRAMD4, MIDEAS, RNF125, FHIP1B, SLC12A5, TGIF2-RAB5IF, BIRC6, ADGRA2, CNNM2, NPTXR,
AKAP6, RBM38, PHIP, RAB5IF, NWD2, HECA, NR1D2, MLLT6, BRD1, UBXN2B, TWIST1, CASK, ELAVL4, GORAB, HSPA12A, SLC26A9, LMO3, EN2, PGAP1, CDC14B, RHOQ, PDIK1L, ZIC2, PWWP2A, ANGPT2,
RAD21, CALB1, CTTNBP2NL, SH3GLB1, SLC16A6, REPS2, ADGRB3, TFDP1, RORA, MEIS2, ABHD13, NEMP1, MERTK, SIRT1, RBM26, VCPIP1, ZNF280D, UBE3C, RSPO2, ATP2B1, ID4, RASSF10, AKAP7, FAM222A, DCLK1,
NUCLEOLIN, PDXDC1, SMAD7, IPMK, CNOT1, TBC1D1, ADARB2, MVB12B, PRTG, COL16A1, SIRPA, ATP1B1, IL10, FAM13B, ARNT2, COQ8A, ZZZ3, RBFOX1, GRM8, NCK2, TCF7L2, VPS13D, PDAP1, EPC2, CYP26B1,
MGA, SPAG9, MTF2, SDF2L1, PBX3, ARID3B, GPR3, DCP1A, ENTREP3, SOCS4, FBXO34, TBC1D9, WDFY3, ZDHHC3, GABRA1, OSBPL3, MYCN, TSC1, HIPK2, CEP135, PPP3R1, IL1A, PAFAH1B2, ACSL1, GOPC,
PER2, FIGN, HAUS3, LRRC8D, INO80C, JAZF1, DMXL2, PTPN3, ZNF644, MARK2, IPPK, HMGB2, COL19A1, GPR137B, KCNH1, GNAO1, GPBP1, SLC31A1, ACVR1C, CDS2, KCNMA1, PTGR2, KCNA4, CAMK2G, ARHGAP29,
PLG, KLF6, PSMD13, ARHGEF7, SON, ACBD4, ARL4A, EIF2AK4, SLAIN1, ANKRD13C, ZNF396, TOX, LMO1, RABGEF1, ABHD12B, IQCJ-SCHIP1, CDH13, SEMA3C, NPTN, ZBTB33, SCHIP1, CDH2, RASSF8, NPAS3, MDM4,
FNIP2, NIPBL, CCN1, YTHDF2, PRRC2C, SOWAHA, NAALADL2, LRRN1, TTBK1, ZMYND8, ZNF281, ZSWIM1, TRPS1, SLC25A12, TRIM39, YBX3, PBX1, PODXL, RBM44, KCNH8, DOCK7, UNC13C, ADAM9, EEF1A1, PCSK1,
RAB11A, MLF1, MTA1, FOXP2, MTCH2, TOB2, PDE5A, WASL, PAN3, RP2, ZNF33B, RCOR1, ATP6V1A, PID1, SLC16A2, GOLT1B, PCYOX1, SIX2, BAZ2B, SAMD4A, E2F7, DACH1, METAP2, PTPRE, HERPUD1,
EYA1, BACH2, MYRIP, FOXP1, HNMT, SLC10A7, UBE2M, NFIB, MYSM1, C1GALT1, KPNB1, ARL5B, ARHGAP26, PPARGC1A, ARID2, FADS1, PTBP3, COX11, SEPTIN11, MINAR1, ZYG11B, SETX, SF1, DDX3Y, DIP2C,
PIAS3, LMTK2, DNAJB5, SEL1L, BICD2, MAPK1, CPEB2, RALGAPA2, TGIF2, HS2ST1, DNAJC5, DNAJB1, WNK1, GRIK2, BEND3, PCGF5, FOS, RABL3, MACIR, VAX1, TAF9B, ASF1A, PJA2, MAB21L2, SACS,
GALNT1, ZFHX4, PRSS56, CLCC1, PDE10A, ZNF704, CREB1, GREM1, SLC5A3, ATL2, PRKG1, TMEM151B, OSM, TXNRD1, SENP2, RREB1, HEPHL1, ADD3, CPEB4, ARHGAP35, PPP2R2C, ZNF512, CEP85L, RAPH1, KDM5A,
PHOX2B, PANK3, RTN1, ZIC1, ZFAND5, EYA4, SMG7, SEPTIN3, KCNS2, TRABD2B, DDX3X, TENT5C, DMRTA2, SFR1, RCHY1, ZNF652, PEAK1, CFL1, LCORL, SCN2B, EGR1, C2orf68, CBL, RNF141, MATR3,
ACVR2A, SLC30A8, SAMD4B, KATNBL1, BCL7A, KLF3, TLNRD1, SYPL2, PCDH8, FGFR2, DMRT1, CHPF2, KREMEN1, ARHGEF2, KPNA4, INTS2, PDS5B, UNC119B, IGFBP3, BHLHE40, KANSL2, PTPRB, FBXO21, UBE2W, ARID5B,
CREB5, SS18L1, SPOCK2, PLPPR4, ALDH8A1, YOD1, KIF4A, BEND4, SENP1, IREB2, ALS2, C16orf95, EFR3B, RPAP3, FOXD3, MAK, ITGB8, TMEM237, FOXA1, CELF2, CLOCK, DLGAP2, MRPS18C, KLHDC10, NHSL3,
TRIL, CERS3, MAGI1, ABR, MMP7, MICAL3, EIF5A2, CREBBP, BRK1, DCAF17, GDF6, SLC9A8, VCAN, KRAS, VSTM4, PLEKHH2, UNC5D, SHC3, NRARP, ADCY1, PLAG1, TCP1, PALM2AKAP2, TMEM43, LPIN2,
NUMA1, ZFY, SOS1, PCDHA1, PTEN, PCDHA3, PCDHA2, PCDHA13, HOXA10, PCDHA12, PCDHA10, PCDHA6, PCDHA7, NANP, PCDHAC2, PCDHA11, PCDHA9, PCDHA8, CAB39, PCDHA5, PCDHA4, PCDHAC1, C12orf56, ATF1, PROSER1,
NRXN3, CASKIN2, SPCS2, AKAP5, PTCH1, DCC, PAK5, STAM, M6PR, HERC4, DKK2, ANGPTL1, UBE3A, KCTD8, DGAT2, MEX3B, SPIN1, ZFPM2, MGAT4A, RAB3IP, FYTTD1, VAPA, HNRNPA2B1, NME6, PKNOX1,
KLHL5, MEX3C, DDX52, TMEM33, ANKS1A, MRPS25, ATXN7, HSPA13, PAFAH1B1, ROR2, FZD4, HIPK3, ELAVL2, EPB41, RAI1, LAMP5, FLRT2, MICOS10, FURIN, NEK7, AP4E1, SEMA4C, IPO5, RB1CC1, TNRC6B,
DHX15, ARMC8, HAND2, ATG2B, SNX30, ZNF148, BRD3, CCNJ, CLMN, GPCPD1, IRS2, RSBN1, COPS2, CTSV, TRIM2, ARX, ELL, EYA3, ASAP2, ADCY6, MON2, NABP2, MAPRE1, ZNF697, FXR1,
LCA5, MAP3K20, PEG3, CBX3, POF1B, CDK14, ERLIN2, NR3C1, GNG2, NOL4, ARL6IP1, TTPAL, SLITRK3, ERBB4, FIGNL2, MAB21L1, IRAK3, TPM3, TRPM7, TMEM263, ELAVL1, ENOX2, FAM117B, CPD, CD28,
ZFX, SLC30A4, PPP1CB, SBF2, APPBP2, SF3B3, PRNP, SLITRK4, MYH10, ZFAND3, JAM3, HAPLN1, DPY19L4, VAV3, TARDBP, FZD10, NACC2, LMLN, VEGFA, PATJ, ANKRD40, TENM1, UBXN2A, ASH1L, HELZ,
CACNB2, ARHGAP11A, OAZ2, LHX6, PURB, KCNC1, NRN1, RNF138, PKNOX2, SHANK3, CPSF6, CHRNE, SMIM8, DPYSL3, JDP2, GFPT1, TEAD1, TRIB2, SBNO1, AGFG1, CYLD, CREBL2, NF1, PCDH18, CBX5,
ZFTA, FRYL, ENAH, NCEH1, NEO1, MTF1, MB21D2, HNRNPU, ELAPOR2, SP3, EEIG1, DENND5B, PHC3, SNTB1, KCNE3, LNX2, AK3, KIAA0232, YTHDC1, GK5, LPP, CCDC6, UBR7, ZNF507, COL5A1,
SLC16A14, PURA, ZBTB4, BNC2, SLAIN2, ZNF106, MEGF9, RAP2B, ONECUT2, POU2F1, ANKRD50, NALF2, ACSL4, NXPH3, MBNL1, CRISPLD1, NFYB, LIN54, ADAP2, MARK1, AGO1, FGF12, CILK1, SLC7A11, GABRB2,
PTP4A1, SPTY2D1, FBXO33, ACVR2B, SPTBN1, FAM91A1, TSHZ2, MARVELD1, DNAL1, TLL1, MFAP3L, SYT1, GXYLT1, CHTF8, PTPRD, HAPSTR1, ANKRD52, NRP2, PRKCE, ANTXR2, PKIA, RBM27, PRDM16, ATP11A, TCF4,
QKI, ZEB1, CCDC141, VANGL1, RAB14, TP53INP1, PDE4D, HIC2, DCX, CUL3, CCNT2, ACOX1, LRP6, MAF, CLCN5, TMEM242, BRWD3, HUNK, EIF4E3, C1orf21, GFRA1, TLK2, INO80D, NFAT5, GJC1,
CACNB4, VAPB, PPARGC1B, XPO4, LIFR, PTGR3, RASAL2
